Organism: Homo sapiens
Source: Harmonizome dataset Kinase Library Serine Threonine Kinome Atlas
Set type: kinase
Association: substrate-kinase associations from high-thorughput phosphoproteomics data
Measurement: protein phosphorylation by PSPA

Genes (100):
CDK12 PPP1R1C PPP1R1B PPP1R10 PPP1R18 RNPS1 C1orf226 SYNPO2L IFNAR2 ROBO1 SACK1H PPP1R1A EZHIP PROB1 CDK13 MKI67 GFPT1 TRA2A TRA2B ANKRD34A SCAF1 SIRT6 KMT2B TTN YTHDC1
RBM15 PBRM1 SYT17 MYPN SHROOM3 SHROOM2 ADRB1 HR BAZ1A CWC22 PAN3 PHLDB1 RECQL5 CREBZF PHRF1 TBX21 BICD2 ARHGAP9 PPIL6 ZNF574 CENPA PLEKHA4 PLEKHA5 FLJ22184 GRAMD1B
EOMES WDR4 CYS1 USB1 ENOX2 SRRM1 SRRM2 SCAF11 SLC38A12 SPTBN1 DUSP28 PCM1 CRACD ZFP91 SHANK2 SHANK1 GAS2L1 TBKBP1 SMARCC2 MTX1 UBA6 UBAC1 USP36 HERC2 MTCL2
EIF4ENIF1 KIF19 ASCL2 KIF1A BRAP C16orf54 METTL14 SHKBP1 MAP3K1 DGKZ ANK1 SGIP1 IL32 TGM2 ASH1L TMIGD2 ZNF212 IRF2BP1 USP30 TNRC18 ITPKB RBM12B UBR5 ZNF318 PRDM1

Set: DYRK1B
dual-specificity tyrosine-(Y)-phosphorylation regulated kinase 1B. This gene encodes a member of a family of nuclear-localized protein kinases. The encoded protein participates in the regulation of the cell cycle. Expression of this gene may be altered in tumor cells, and mutations in this gene were found to cause abdominal obesity-metabolic syndrome 3. Alternative splicing results in multiple transcript variants. [provided by RefSeq, Jun 2014] (NCBI Entrez Gene Database, 9149)
